TCF3 (transcription factor 3) (part 5 of 7)
Homo sapiens, UniBind robust binding sites

Method: ChIP-seq peaks with a well-placed motif match, within 1000 bases of a transcription start site; from most of the collection's experiments

Genes with a site, most supported first, continued:
HTR7, PPP1R3C, BTAF1, ENSG00000285846, CYP26A1, AL358613.2, ENSG00000232805, CEP55, ENSG00000234026, DNTT, LOC112268065, ENSG00000231398, ARHGAP19, ARHGAP19-SLIT1, FRAT1, ZDHHC16, EXOSC1, PI4K2A, AVPI1, SFRP5, MIR1287, HPS1, HPS1-AS1, ENSG00000289758, ENTPD7,
AL133353.1, COX15, CUTC, ENSG00000285932, DNMBP, CWF19L1, OLMALINC, ENSG00000289301, SEMA4G, SFXN3, PDZD7, ARMH3, HPS6, FBXL15, CUEDC2, MIR146B, C10orf95, INA, PCGF6, ENSG00000273485, CALHM1, ENSG00000289972, SH3PXD2A-AS1, SH3PXD2A, SLK,
ENSG00000289744, LOC102724351, GSTO1, ENSG00000228261, XPNPEP1, ADD3, ADD3-AS1, AL360182.2, SMNDC1, LOC105378482, DUSP5, SMC3, PDCD4, ADRA2A, ZDHHC6, VTI1A, ENSG00000233547, CASP7, ENSG00000273904, VWA2, AFAP1L2, HSPA12A, ENO4, SHTN1, AC023283.1,
MIR3663, RAB11FIP2, CASC2, FAM204A, LINC00867, EIF3A, ENSG00000289126, DENND10, PRDX3, BAG3, SEC23IP, NACAP2, LINC02930, CUZD1, HMX3, HMX2, LINC02641, CHST15, FAM53B-AS1, EEF1AKMT2, ENSG00000258539, AL731577.2, ENSG00000289280, AL731577.1, CTBP2,
EDRF1, EDRF1-DT, AL158835.2, AL355531.1, ENSG00000283141, EBF3, GLRX3, AC016816.1, PPP2R2D, BNIP3, AL162274.1, LRRC27, AL451069.2, ENSG00000234311, LINC02870, ENSG00000229081, INPP5A, ENSG00000224758, ENSG00000289039, ENSG00000289633, AL592071.1, CALY, AL360181.1, FUOM, PAOX,
ENSG00000254536, SCART1, AC069287.2, IFITM5, ENSG00000255533, IFITM1, ENSG00000251661, IFITM3, AC136475.5, AC136475.9, PKP3, RN7SL838P, ANO9, PTDSS2, AC138230.1, RNH1, LOC124906938, AC137894.1, HRAS, LRRC56, RASSF7, LMNTD2, PHRF1, EPS8L2, GATD1,
GATD1-DT, PNPLA2, AP006621.1, CRACR2B, CD151, AP2A2, ENSG00000287935, MOB2, KRTAP5-2, PRADX, AC068580.1, ENSG00000250644, ENSG00000230834, MIR4298, MIR7847, TSPAN32, C11orf21, ENSG00000276105, ENSG00000276494, KCNQ1OT1, KCNQ1-AS1, CDKN1C, SLC67A1-AS, PHLDA2, NAP1L4,
AC109309.1, MRGPRE, TRPC2, NUP98, MIR4687, TRIM5, TRIM22, OR56B3P, CAVIN3, APBB1, TRIM3, AC091564.2, DCHS1, PPFIBP2, TUB-AS1, STK33, SNORA3A, SNORA3B, DENND5A, IPO7, ZNF143, ZNF143-AS1, RPL23AP65, LOC101928008, ENSG00000254554,
ADM, MIR4299, ENSG00000286959, AC124276.1, MICAL2, TEAD1, AC013762.1, BTBD10, AC021269.3, LINC02683, RRAS2, PSMA1, PDE3B, CALCP, INSC, ENSG00000199883, RPS13, PIK3C2A, SAA3P, SAA2, SAA1, HPS5, GTF2H1, TSG101, ENSG00000289499,
MISFA, MRGPRX2, NAV2-AS5, NAV2, ENSG00000270607, ENSG00000171714, GAS2, CCDC34, LGR4, LGR4-AS1, ENSG00000271332, ARL14EP, ARL14EP-DT, DNAJC24, DCDC1, ELP4, IMMP1L, PAX6, AL078612.1, ENSG00000278822, EIF3M, PRRG4, CSTF3, CSTF3-DT, C11orf91,
FBXO3, LINC02722, AC113192.1, NAT10, ENSG00000254708, PDHX, APIP, ENSG00000289526, CD44-DT, ENSG00000215380, AC090692.3, ENSG00000241228, PRR5L, IFTAP, TTC17, AC087276.2, C11orf96, CD82-AS1, TSPAN18, TSPAN18-AS1, LOC105376650, ENSG00000254427, CRY2, MAPK8IP1, FREY1,
AC068385.1, AC024475.1, ENSG00000254871, CREB3L1, ZNF408, ARHGAP1, LRP4, PACSIN3, DDB2, ENSG00000283338, CELF1, FAM180B, C1QTNF4, ENSG00000254780, FOLH1, CNOT12, AP000781.1, SSRP1, AP002893.1, SELENOH, ENSG00000254732, OR10Q1, ENSG00000288788, DTX4, MPEG1,
ENSG00000254799, LINC02739, PATL1, RN7SKP192, OR10Y1P, STX3, MRPL16, MS4A3, ENSG00000254952, MS4A4A, MS4A7, MS4A5, MS4A10, AP000777.1, CCDC86, AP000777.2, PTGDR2, ZP1, SLC15A3, LINC02954, CD5, LOC105369329, SYT7, LOC101927495, RPLP0P2,
DAGLA, MIR6746, AHNAK, TUT1, ENSG00000255508, GANAB, SNORA57, CSKMT, ENSG00000255432, C11orf98, LBHD1, UQCC3, UBXN1, BSCL2, TTC9C, TMEM223, MIR6514, RNU2-2, SNORD22, CHRM1, LGALS12, PLAAT3, COX8A, ENSG00000256100, FLRT1,
AP000721.2, STIP1, ENSG00000288852, ENSG00000289486, FKBP2, LOC114841035, PLCB3, KCNK4, KCNK4-CATSPERZ, CATSPERZ, ESRRA, PRDX5, RPS6KA4, LINC02723, LINC02724, AP005273.2, SLC22A11, NRXN2, ENSG00000289058, SF1, ENSG00000269038, MAP4K2, MIR194-2HG, CDCA5, ZFPL1,
MRPL49, FAU, MIR6751, ENSG00000278217, MASCRNA, TALAM1, SCYL1, KCNK7, PCNX3, KAT5, RNASEH2C, AP001266.1, MUS81, CTSW, FIBP, AP006287.3, KLC2, LOC124902694, YIF1A, AP001107.3, CD248, AP001107.6, BRMS1, BRD9P1, NPAS4,
LOC124900311, BBS1, RBM14, RBM14-RBM4, RBM4, RCE1, MIR6860, RHOD, AP001885.3, GRK2, ANKRD13D, SSH3, CLCF1, ENSG00000256514, AP003419.3, TBC1D10C, CARNS1, ENSG00000255949, CORO1B, AIP, PITPNM1, NDUFV1, NDUFV1-DT, NUDT8, TBX10,
ENSG00000254883, ENSG00000254610, ENSG00000290995, NDUFS8, GLTC1, MIR6753, CHKA, ENSG00000255236, LRP5, PPP6R3, IGHMBP2, MRPL21, TPCN2, MIR3164, SMIM38, MYEOV, ENSG00000260877, ANO1, AP003555.2, AP000879.1, ENSG00000255539, ENSG00000279459, ACTE1P, KRTAP5-7, KRTAP5-8,
KRTAP5-10, AP000867.5, KRTAP5-11, ALG1L9P, NUMA1-AS1, MIR3165, RNU7-105P, PDE2A-AS1, ENSG00000256007, MIR4692, ENSG00000285693, ENSG00000256347, ARHGEF17-AS1, ENSG00000256189, AP001372.1, KCNE3, POLD3, NEU3, ENSG00000279117, AP001972.2, ARRB1, SERPINH1, ENSG00000255326, AP001922.6, MAP6,
MOGAT2, AP001189.4, ACER3, OMP, GDPD4, CLNS1A, RSF1, AAMDC, THRSP, NDUFC2, NDUFC2-KCTD14, ENSG00000288538, GAB2, ENSG00000255541, CCDC90B, ENSG00000255234, TMEM126A, EED, ENSG00000288809, FZD4-DT, TMEM135, MIR3166, SLC36A4, ENSG00000279684, ENSG00000279454,
MED17, ENDOD1, ENSG00000270689, SESN3, MTMR2, MIR1260B, MAML2, RN7SKP53, ARHGAP42, ARHGAP42-AS1, BIRC2, ENSG00000288833, TMEM123-DT, DCUN1D5, DYNC2H1, PDGFD, CASP4LP, CUL5, AP003307.1, ENSG00000270423, ENSG00000289465, RDX, ARHGAP20, POU2AF3, SIK2,
ENSG00000254450, ALG9, CFAP68, FDXACB1, ENSG00000258529, PIH1D2, NKAPD1, ENSG00000254638, ENSG00000214264, PTS, LINC02762, TTC12, TTC12-DT, ANKK1, HTR3A, ZBTB16, ENSG00000289230, RBM7, C11orf71, ENSG00000255663, CADM1, LINC02703, AP006216.3, PCSK7, RNF214,
MPZL3, CD3E, UBE4A, ATP5MG, AP001267.1, ENSG00000285827, AP001267.4, IFT46, PHLDB1, CXCR5, RN7SL688P, UPK2, VPS11, LOC124902769, H2AX, C2CD2L, HINFP, CBL, RNF26, ENSG00000245385, NECTIN1, ENSG00000254854, POU2F3, TLCD5, TRPC6P5,
ENSG00000271022, MIR100HG, AP002762.3, AP000926.2, MIR4493, OR8G2P, NRGN, ENSG00000255045, ESAM, ROBO4, SLC37A2, STT3A, ENSG00000149557, DDX25, PUS3, CDON, FOXRED1, SRPRA, TIRAP, DCPS, GSEC, ENSG00000289398, ENSG00000289093, ETS1, MIR6090,
ENSG00000288975, FLI1, LOC101929538, SENCR, KCNJ1, TP53AIP1, APLP2, ST14, ZBTB44-DT, ZBTB44, MIR8052, AP002856.3, IGSF9B, LINC02731, AP000911.1, ENSG00000254481, SLC6A12, RAD52, ERC1, AC004803.1, ENSG00000275811, MIR3649, ENSG00000287698, CACNA2D4, AC005342.2,
LINC02371, ENSG00000256902, FKBP4, ENSG00000256030, FOXM1, RHNO1, AC125807.2, CCND2, ENSG00000285901, ENSG00000272921, KCNA5, AC005845.1, CD9, TNFRSF1A, SCNN1A, LTBR, CD27, ENSG00000255966, IFFO1, ENSG00000285238, ACRBP, PTMS, CD4, ENO2, MIR200CHG,
CLSTN3, AC018653.3, ENSG00000255977, CLEC4C, ENSG00000255581, FOXJ2, CLEC4A, ENSG00000256171, LINC02449, PHC1, AC006581.2, M6PR, A2M, LOC105369728, ENSG00000291107, KLRF2, CLEC7A, OLR1, KLRK1-AS1, MAGOHB, STYK1, SMIM10L1, AC134349.1, IQSEC3P2, ENSG00000277705,
LRP6, DUSP16, CDKN1B, AC008115.1, DDX47, GPRC5A, FAM234B, EMP1, RN7SKP134, H2AJ, ENSG00000289909, ERP27, PDE6H, EPS8, STRAP, MGST1, LMO3, AEBP2, PYROXD1, SPX, RASSF8, RASSF8-AS1, BHLHE41, SSPN, AC022509.4,
AC023051.1, ENSG00000256640, INTS13, FGFR1OP2, MED21, STK38L, AC087257.1, ENSG00000274075, PTHLH, CCDC91, AC022364.1, ERGIC2, TSPAN11, SINHCAF, FLJ13224, FGD4, ALG10B, RPL7AP74, SLC2A13, LINC02471, CNTN1, GXYLT1, ZCRB1, TWF1, ARID2,
ENSG00000289229, RPAP3, ENSG00000257433, SENP1, PFKM, ASB8, AC117498.1, DDX23, DRC2, RPL32P27, FKBP11, WNT10B, DDN, KMT2D, DHH-AS1, DHH, TROAP, DNAJC22, MCRS1, AC025154.1, SMARCD1, DIP2B, ENSG00000271018, LETMD1, CSRNP2,
KRT80, ENSG00000284883, AC121757.1, ENSG00000257402, ENSG00000241146, KRT8, KRT18, TNS2, MIR6757, SLC61A1, ATF7, ATF7-NPFF, ATP5MC2, LINC03233, HOXC4, LINC02381, HNRNPA1, ENSG00000289154, NFE2, ITGA5, PDE1B, ENSG00000290754, OR10AE3P, ITGA7, RDH5,
ENSG00000257390, ENSG00000257569, AC025162.2, DGKA, CDK2, PMEL, AC025162.1, SUOX, PA2G4, SMARCC2, AC073896.4, NABP2, CS, ENSG00000257303, ENSG00000144785, CNPY2, TIMELESS, GLS2, ENSG00000285528, ATP5F1B, SNORD59A, NACA, AC026120.3, ZBTB39, LRP1-AS,
MIR1228, MIR6758, MIR616, DCTN2, ARHGEF25, B4GALNT1, AGAP2-AS1, TSPAN31, CDK4, AVIL, GIHCG, ATP23, LRIG3, LRIG3-DT, AC080011.1, PPM1H, RXYLT1, SRGAP1, TBK1, AC135279.4, RASSF3-AS1, HMGA2-AS1, RNA5SP362, LLPH, LLPH-DT,
GGTA2P, CAND1, AC078777.1, SAXO6, RAP1B, ENSG00000289173, NUP107, LOC100507250, FRS2, KCNMB4, LGR5, AC090116.1, ZFC3H1, THAP2, RAB21, TBC1D15, TPH2, CAPS2, GLIPR1L1, AC121761.2, GLIPR1L2, LOC124900321, RPL10P13, YWHAQP7, ENSG00000258048,
PAWR, PPP1R12A, PPP1R12A-AS1, LIN7A, CCDC59, RPL6P25, RLIG1, KITLG, LOC105369885, DUSP6, AC024909.1, AC010201.3, AC010201.1, GALNT4, ENSG00000270344, LINC02404, PLEKHG7, LINC02412, UBE2N, MRPL42, CRADD, CEP83, CEP83-DT, NDUFA12, NR2C1,
LOC100287148, RNU6-808P, METAP2, AMDHD1, CCDC38, RN7SKP11, AC007656.2, RNU4-41P, SLC9A7P1, ENSG00000225185, APAF1, LOC101928937, BLTP3B, BLTP3B-DT, GAS2L3, AC063948.1, AC010205.1, DRAM1, DRAM1-AS1, IGF1, ENSG00000257254, ASCL1, C12orf42, ENSG00000257994, TDG,
ENSG00000288744, AC089983.2, TXNRD1, APPL2, AC078874.1, C12orf75-AS1, NUAK1, RIC8B, ENSG00000257545, TMEM263-DT, ENSG00000258072, LOC196469, ISCU, TMEM119, ENSG00000257221, TRPV4, MIR4497, ENSG00000286220, ENSG00000290863, ANAPC7, TCTN1, CCDC63, MIR6760, ATXN2, ATXN2-AS,
ALDH2, MAPKAPK5, MAPKAPK5-AS1, ENSG00000292259, ENSG00000229186, ENSG00000257624, MIR6861, PTPN11, OAS2, AC004551.1, DDX54, RITA1, PLBD2, AC009731.1, MED13L, AC125603.3, AC125603.1, ENSG00000290033, HRK, FBXO21, WSB2, PEBP1, TAOK3, CIT, AC004263.1,
RNU4-2, TRIAP1, GATC, NRAV, AC069234.2, ACADS, MIR7107, ENSG00000256742, ENSG00000286586, AC084018.1, CFAP251, AC069503.1, B3GNT4, LOC128125816, RSRC2, KNTC1, VPS37B, MPHOSPH9, MTRFR, SBNO1, MIR8072, COPS5P2, GTF2H3, EIF2B1, ENSG00000278861,
RPL27P12, AC068790.9, MIR6880, ENSG00000279071, ENSG00000280354, ENSG00000279334, ENSG00000278973, ENSG00000280444, MIR5188, DHX37, AACS, LINC02372, LOC105370061, LINC02369, LINC02368, ENSG00000279180, LINC02418, AC055717.2, AC135388.1, ENSG00000279650, RAN, ADGRD1, ENSG00000279940, ENSG00000279128, ENSG00000256810,
AC140118.2, ENSG00000280319, AC073578.2, ENSG00000256209, ENSG00000279455, AC117500.3, SFSWAP, ULK1, AC138466.1, LINC02361, GALNT9, LRCOL1, P2RX2, ENSG00000280311, GOLGA3, CHFR, ENSG00000236617, ZNF891, ZNF10, ENSG00000256825, ENSG00000238132, TPTE2-AS1, PSPC1, ENSG00000289235, ZMYM2,
GJA3, ENSG00000279065, ENSG00000238286, ENSG00000279135, EEF1AKMT1, XPO4, SAP18, LOC124900339, SKA3, MRPL57, ZDHHC20, TNFRSF19, MIPEP, PCOTH, SPATA13, AL391560.2, CPAP, LINC00463, LINC01053, NUP58, AL590787.1, ENSG00000180803, RN7SL741P, SHISA2, LINC00415,
ENSG00000230641, RASL11A, GTF3A, FLT1, ENSG00000279393, POMP, ENSG00000289569, MTUS2, SLC7A1, ENSG00000225039, UBE2L5, ENSG00000236094, B3GLCT, FRY, AL138708.1, ENSG00000237637, N4BP2L2, KL, RFC3, ENSG00000280431, DCLK1, CCNA1, SUPT20H, LHFPL6, COG6,
ENSG00000230710, FOXO1, MRPS31, SUGT1P3, KBTBD6, KBTBD6-DT, MIR5006, ENSG00000233259, TNFSF11, ZDHHC4P1, ENSG00000226519, ENSG00000277831, ENSG00000225727, NUFIP1, GPALPP1, GTF2F2, AL138963.4, ENSG00000235366, SIAH3, LCP1, LRRC63, AL139801.1, RUBCNL, ESD, ITM2B,
RB1-DT, LPAR6, RCBTB2, AL157813.1, ENSG00000289900, ENSG00000233456, MLNR, CDADC1, ENSG00000288743, AL136301.1, SPRYD7, MIR3613, TRIM13, ENSG00000277752, GUCY1B2, FAM124A, WDFY2, ATP7B, ALG11, NEK3, MRPS31P5, THSD1, VPS36, ENSG00000250299, ENSG00000273784,
MIR759, LINC00355, PCDH9, DACH1, BORA, MZT1, DIS3, PIBF1, LINC00347, AC000403.1, CLN5, ENSG00000283208, MYCBP2, LOC127898562, LOC124903185, ENSG00000225579, EDNRB, OBI1-AS1, LOC780529, POU4F1, OBI1, NDFIP2, NDFIP2-AS1, ENSG00000289878, TGDS,
SOX21, SOX21-AS1, ABCC4, RNY4P27, DZIP1, UGGT2, HS6ST3, ENSG00000234267, MBNL2, RAP2A, AL442067.3, DOCK9, ENSG00000260992, RN7SKP9, GPR18, ENSG00000285448, ENSG00000280734, MIR4306, CLYBL-AS1, ZIC2, PCCA, ENSG00000274605, GGACT, FGF14-IT1, FGF14-AS2,
ENSG00000261057, TPP2, BIVM, BIVM-ERCC5, AL157762.1, AL161431.1, AL163541.1, IRS2, AL162497.1, COL4A2-AS2, NAXD, NAXD-AS1, CARS2, AL442128.2, AL359649.1, ATP11A, ENSG00000274922, AL356740.3, F10, AL137002.1, MIR8075, GRTP1-AS1, SLC9D1, ATP4B, LINC00454,
RASA3, MIR4502, TTC5, AL356019.1, KLHL33, ENSG00000259162, ENSG00000291038, OSGEP, APEX1, AL355075.3, ENSG00000259060, RNASE6, RNASE3, RNASE2, RNASE7, ARHGEF40, RPGRIP1, SUPT16H, LOC107984643, CHD8, TOX4, RAB2B, METTL3, TRAV8-4, LOC100419912,
TRAV22, TRAV38-2DV8, TRDD3, TRD-AS1, TRAJ50, TRAJ49, TRAJ48, TRAJ47, TRAJ43, TRAJ42, TRAJ41, TRAJ35, TRAJ36, TRAJ34, TRAJ33, TRAJ32, TRAJ31, TRAJ28, TRAJ27, TRAJ24, TRAJ23, TRAJ17, TRAJ7, TRAJ1, MMP14,
REM2, RBM23, ENSG00000237054, HAUS4, MIR4707, AJUBA, ENSG00000258457, ENSG00000259132, C14orf93, ACIN1, CEBPE, BCL2L2-PABPN1, CMTM5, ENSG00000273618, THTPA, AP1G2, JPH4, ENSG00000258887, CARMIL3, DCAF11, FITM1, AL136295.2, IRF9, REC8, TM9SF1,
ENSG00000288820, MDP1, ENSG00000260669, TINF2, ENSG00000289979, DHRS1, NOP9, LTB4R2, ADCY4, RIPK3, SDR39U1, ENSG00000258744, CMA1, STXBP6, G2E3, AL352984.1, RNU6-7, AL161665.2, EGLN3, SNX6, RPL23AP8, AL133163.2, KRT18P6, INSM2, RALGAPA1,
BRMS1L, AL162311.3, FOXA1, TTC6, CLEC14A, LOC112268136, SEC23A, SEC23A-AS1, PNN, PNN-AS1, FBXO33, FANCM, POLE2, RN7SL3, ARF6, L2HGDH, DMAC2L, MAP4K5, ENSG00000288855, AL133485.3, TRIM9, TMX1, GNG2, PTGER2, ENSG00000289424,
ERO1A, PSMC6, RPS3AP46, BMP4, CDKN3, GMFB, SAMD4A, ENSG00000285774, DLGAP5, FBXO34, FBXO34-AS1, AL158801.3, LINC01500, GPR135, LRRC9, AL133299.1, DHRS7, LOC101927702, SIX1, SIX4, LINC01303, RHOJ, PPP2R5E, ENSG00000261242, WDR89,
LOC105370532, LOC124903437, SYNE2, HSPA2, HSPA2-AS1, CHURC1-FNTB, CHURC1, GPX2, AL139022.2, ENSG00000214759, RPL21P7, MIR4708, AL359232.1, ATP6V1D, EIF2S1, TMEM229B, PIGH, ARG2, RAD51B, AL391262.1, AL359317.1, CCDC177, LOC646548, ENSG00000259033, ENSG00000275630,
AC004817.3, SIPA1L1-AS1, RGS6, AL392024.1, PAPLN, ENSG00000133961, AC005280.2, ENSG00000285006, ACOT2, ENSG00000258524, AC005225.2, DNAL1, PNMA1, PTGR2, ENSG00000258653, COQ6, FAM161B, BBOF1, ENTPD5, AC005479.2, NPC2, ENSG00000258425, YLPM1, PGF, MLH3,
ZC2HC1C, ENSG00000258740, JDP2, ENSG00000259319, ENSG00000289918, FLVCR2, IFT43, AF111169.1, ANGEL1, AC007686.4, CIPC, ENSG00000259164, TMED8, SAMD15, ISM2, ALKBH1, SLIRP, ADCK1, CEP128, ENSG00000205579, ENSG00000258675, KCNK10, SPATA7, ZC3H14, TTC8,
ENSG00000258380, FOXN3, EFCAB11, ENSG00000259053, KCNK13, ENSG00000258544, ENSG00000275198, TTC7B-AS2, RPS6KA5, AL135818.1, AL135818.3, LOC100128939, TC2N, TRIP11, ITPK1, LYSET, MOAP1, ENSG00000259066, UBR7, GON7, BTBD7, UNC79, AL132642.1, OTUB2, DDX24,
IFI27L1, PPP4R4, DICER1, DICER1-AS1, CLMN, LINC02292, SYNE3, TCL1A, TUNAR, C14orf132, BDKRB2, ENSG00000258691, RPL23AP10, LINC02299, CCNK, CCDC85C, DEGS2, SLC25A29, MIR345, BEGAIN, AL163974.1, LINC00523, DLK1, ENSG00000275134, ENSG00000223403,
LOC105370670, ENSG00000289049, ENSG00000258959, WDR20, MOK, CINP, TECPR2, ENSG00000289862, TRAF3, ENSG00000259515, CDC42BPB, ENSG00000289207, ENSG00000288610, EIF5, ENSG00000291313, MARK3, TRMT61A, ENSG00000260285, RNU7-160P, KLC1, ENSG00000246451, AL049840.5, ZFYVE21, XRCC3, ENSG00000270591,
AL132712.2, ATP5MJ, KIF26A, ENSG00000258748, ENSG00000289840, C14orf180, TMEM179, AL583722.4, ZBTB42, CLBA1, LOC124903398, JAG2, NUDT14, ENSG00000257622, TEX22, ENSG00000257341, ENSG00000230157, IGHA1, IGHM, IGHJ6, IGHJ3P, IGHJ4, IGHJ5, IGHJ3, IGHD2-21,
IGHV4-4, IGHV3-7, IGHV3-21, IGHV3-22, IGHV3-23, IGHV7-27, IGHV4-30-2, IGHVIII-38-1, IGHV4-39, ENSG00000229092, IGHV3-49, IGHVII-49-1, IGHV4-55, IGHV4-61, IGHV3-64, IGHVIII-76-1, IGHV5-78, MIR5195, IGHV3-79, IGHV4-80, AC026495.1, NIPA2, CYFIP1, TUBGCP5, SNRPN,
ENSG00000214265, SNURF, LINC02248, NSMCE3, ENTREP2, FAN1, MTMR10, ENSG00000259720, LINC02352, LINC03034, KLF13, OTUD7A, GREM1, GREM1-AS1, FMN1, GOLGA8A, GOLGA8B, AQR, ENSG00000280396, ENSG00000289289, ENSG00000261315, ENSG00000288808, LINC01852, ENSG00000175779, ENSG00000259269,
THBS1, ENSG00000259580, AC023908.1, GPR176, EIF2AK4, SRP14, SRP14-DT, BUB1B, AC020658.3, ENSG00000137843, PAK6-AS1, ANKRD63, PLCB2, RPLP0P10, INAFM2, PHGR1, AC013356.4, KNSTRN, BAHD1, CHST14, CCDC32, RPUSD2, KNL1, RMDN3, GCHFR,
DNAJC17, ZFYVE19, SPINT1, SPINT1-AS1, VPS18, RTF1, RPAP1, ENSG00000259838, LOC105370791, MGA, EHD4, PLA2G4E-AS1, PLA2G4D, ZNF106, CDAN1, ENSG00000246283, MAPDA, LCMT2, TP53BP1, MAP1A, PDIA3, CATSPER2P1, FRMD5, EIF3J, EIF3J-DT,
PATL2, B2M, TRIM69, SORD, AC051619.4, AC051619.7, ENSG00000259433, COXFA4L3, AC009558.2, LOC124900354, DUT, DUT-AS1, COPS2, ENSG00000259467, USP50, TRPM7, LOC128092252, RPL32P30, AP4E1, ENSG00000273674, AC020891.1, AC026770.1, AC090970.2, BCL2L10, RAB27A,
AC018926.2, PIGB, PIGBOS1, DNAAF4, DNAAF4-CCPG1, PYGO1, ENSG00000285805, PRTG, NEDD4, TEX9, ZNF280D, LINC03065, ENSG00000260870, ALDH1A2, SNORD3P1, ENSG00000259353, ENSG00000259738, RNF111, MYO1E, FAM81A, ENSG00000259238, ENSG00000273721, RORA, AC009560.1, ENSG00000277413,
ENSG00000259564, TLN2, TPM1, ENSG00000259498, AC007950.2, DAPK2, CIAO2A, PPIB, OAZ2, PIF1, ANKDD1A, SPG21, MTFMT, ENSG00000259258, PARP16, RNU5B-1, IGDCC4, SLC24A1, INTS14, ENSG00000289992, TIPIN, SMASR, ENSG00000259347, ITGA11, MIR4312,
ANP32A, GLCE, KIF23, KIF23-AS1, ENSG00000259191, RPLP1, ENSG00000245750, ENSG00000259215, MIR629, TLE3, RNU6-745P, LINC02205, UACA, THSD4-AS1, NR2E3, MYO9A, SENP8, PARP6, ENSG00000273025, HEXA, HEXA-AS1, ENSG00000260729, BBS4, HIGD2B, NEO1,
NPTN, CD276, PML, STRA6, CCDC33, MIR6881, ENSG00000286696, ENSG00000275527, MPI, FAM219B, RPP25, ENSG00000260483, ENSG00000260152, COMMD4, PTPN9, ISL2, RCN2, PSTPIP1, TBC1D2B, SH2D7, CIB2, ACSBG1, DNAJA4, DNAJA4-DT, IREB2,
HYKK, PSMA4, LOC646938, LOC390614, ST20-MTHFS, ENSG00000288604, FAH, ARNT2, ARNT2-DT, ENSG00000270919, MIR5572, AC023302.1, CEMIP, MEX3B, RPS17, ENSG00000278013, ENSG00000284803, CPEB1, CPEB1-AS1, FSD2, RAMAC, ENSG00000259404, ENSG00000259609, ENSG00000291062, ENSG00000291028,
ZSCAN2, NMB, SEC11A, ZNF592, ENSG00000259375, AC087286.4, AC021739.2, DET1, ENSG00000173867, AEN, ENSG00000279708, TICRR, ZNF710, RN7SL346P, TTLL13, ENSG00000261147, IQGAP1, LOC105370969, RN7SL363P, PRC1, SV2B, AC127520.1, AC106028.2, AC106028.4, MIR3175,
RGMA, ENSG00000288991, ENSG00000258476, ENSG00000258570, RPL26P5, ENSG00000280304, NR2F2-AS1, NR2F2, MIR1469, ARRDC4, ENSG00000259424, IGF1R, LUNAR1, TTC23, LRRC28, ENSG00000259341, AC015660.5, MEF2A, LINS1, ASB7, ENSG00000279588, ENSG00000259755, SELENOS, AC090164.2, AC090164.3,
LINC02348, RNU6-807P, ENSG00000289028, ENSG00000260803, POLR3K, SNRNP25, NPRL3, HBQ1, ENSG00000286901, AXIN1, RAB11FIP3, AL023881.1, CAPN15, ENSG00000277142, ENSG00000282907, RAB40C, WFIKKN1, MCRIP2, WDR90, ENSG00000228201, RHOT2, RHBDL1, JMJD8, FBXL16, ENSG00000279255,
METRN, CCDC78, MSLNL, GNG13, AL023882.1, LMF1-AS1, AC009041.4, AC009041.1, ENSG00000260702, AL031598.1, ENSG00000259910, AC120498.10, TPSG1, PRSS29P, TSR3, GNPTG, UQCC4, PERCC1, TELO2, TMEM204, AL031710.2, MIR3177, MEIOB, SNORA64, ENSG00000255513,
RPS2, ENSG00000255198, SNORA78, GFER, ZNF598, NHERF2, NTHL1, TSC2, MIR1225, PKD1-AS1, TRAF7, SNORD60, SNHG19, ENSG00000281010, BRICD5, AC009065.7, DNASE1L2, AC009065.1, ECI1-AS1, RNPS1, MIR3677, AC106820.4, ENSG00000279520, PDPK1, ENSG00000260565,
KCTD5, ENSG00000279901, PRSS27, SRRM2, SRRM2-AS1, ELOB, AC092117.1, PRSS21, PRSS22, AC003965.2, ENSG00000289222, AC004233.1, AC004233.2, TNFRSF12A, IL32, LOC124903629, ENSG00000228146, OR1F1, MEFV, LINC00921, ENSG00000290183, TIGD7, ZNF75A, ZSCAN32, MIR6126,
IFT38, TRAP1, ENSG00000288935, GLIS2, ENSG00000280063, PAM16, VASN, CORO7-PAM16, CORO7, DNAJA3, AC012676.3, HMOX2, NMRAL1, ENSG00000261442, NUDT16L1, ZNF500, SEC14L5, NAGPA, C16orf89, METTL22, HAPSTR1, ENSG00000285543, LOC105371079, DEXI, CLEC16A,
AC007014.2, RMI2, PRM2, MIR548H2, LOC105371083, ENSG00000262703, SNN, TNFRSF17, ENSG00000260488, AC007601.2, LOC124900383, AC131391.1, CPPED1, MRTFB, MIR193B, PARN, BFAR, PDXDC1, NTAN1, PKD1P6, AC126763.1, MIR3180-4, NDE1, MARF1, MIR484,
ABCC1, ENSG00000241067, ENSG00000261448, AC009152.6, XYLT1, TMC7, ENSG00000260430, ITPRIPL2, ENSG00000261427, SYT17, TMC5, AC130456.4, GDE1, CCP110, GPRC5B, ACSM5, THUMPD1, ACSM3, LYRM1, DCUN1D3, LOC107984888, AF001550.1, CRYM, ENSG00000258186, OTOA,
MOSMO, AC092119.3, SCNN1B, COG7, LOC124903667, CHP2, ENSG00000279756, CACNG3, LINC01567, TNRC6A, AC008731.1, ARHGAP17, ENSG00000260714, ENSG00000262587, LCMT1P1, LCMT1, LCMT1-AS1, ZKSCAN2, ZKSCAN2-DT, ENSG00000261045, KDM8, IL4R, AC106739.1, IL21R-AS1, KATNIP,
GTF3C1, LOC100128079, TPRKBP2, XPO6, SBK1, LOC124903670, CLN3, ENSG00000261832, IL27, SGF29, AC020765.2, AC145285.3, AC145285.6, ATP2A1-AS1, NFATC2IP-AS1, SPNS1, ENSG00000261067, AC109460.4, ENSG00000289080, ENSG00000284685, ENSG00000205534, ENSG00000279583, SLC7A5P1, ENSG00000288632, RN7SKP127,
AC009133.4, ENSG00000280607, PRRT2, ENSG00000280893, ENSG00000281348, ENSG00000247735, YPEL3, YPEL3-DT, DCTPP1, AC116348.3, ZNF768, ENSG00000278922, ZNF747, ZNF747-DT, ENSG00000261459, ZNF764, ZNF689, ENSG00000289491, ENSG00000261680, FBRS, PHKG2, ENSG00000280211, ENSG00000260082, AC106886.3, AC135048.2,
STX4, PRSS53, BCKDK, FUS, TRIM72, ENSG00000289930, ITGAX, TGFB1I1, ENSG00000280132, AC026471.3, RUSF1, RUSF1-DT, ZNF267, ENSG00000261084, ENSG00000280376, VPS35, ENSG00000260782, HDIP1, ENSG00000260281, LOC100420642, SIAH1, SYNAGE, AC027348.1, AC007610.2, TENT4B,
LOC124900375, ENSG00000260031, NKD1, ENSG00000205414, LINC02168, CHD9NB, RBL2, ENSG00000279344, ENSG00000287909, ENSG00000280392, ENSG00000245694, IRX5, ENSG00000289307, MMP2, LPCAT2, ENSG00000278928, BBS2, MT2A, AC026461.3, ENSG00000205361, ENSG00000291095, MT1X, ENSG00000259827, NUP93, NUP93-DT,
AC012181.1, AC009090.3, CCL22, POLR2C, ENSG00000260828, DRC7, MMP15, CSNK2A2, AC009107.1, GINS3, AC009118.2, SETD6, ENSG00000289004, CNOT1, GOT2, ENSG00000245768, CDH5, ENSG00000246898, ENSG00000260851, CMTM2, CMTM3, AC018557.3, DYNC1LI2, DYNC1LI2-DT, AC044802.2,
PDP2, RRAD, CIAO2B, CES2, ENSG00000265690, SLC9A5, ENSG00000262691, PLEKHG4, ZDHHC1, ATP6V0D1, ATP6V0D1-DT, AC027682.6, AC027682.4, THAP11, EDC4, NRN1L, ENSG00000261884, PSMB10, LCAT, DUS2, DDX28, ENSG00000261864, AC020978.5, ESRP2, AC020978.4,
PLA2G15, SLC7A6, ENSG00000279693, CDH3, CDH1, RNA5SP429, RNU6-898P, HAS3, VPS4A, ENSG00000260371, TERF2, NFAT5, MIR1538, DDX19A, DDX19A-DT, MTSS2, VAC14-AS1, CALB2, ENSG00000261348, CHST4, MARVELD3, AC009097.2, ATXN1L, ENSG00000289937, DHX38,
TXNL4B, AC004943.1, RNU7-71P, AC116667.2, GLG1, WDR59, ZNRF1, CTRB2, CTRB1, ENSG00000280152, AC009054.2, CFDP1, ENSG00000291051, GABARAPL2, CNTNAP4, VN2R10P, MAF, AC092332.1, CDYL2, ATMIN, ENSG00000260213, C16orf46, ENSG00000245059, ENSG00000279476, ENSG00000279294,
MPHOSPH6, ENSG00000261029, HSBP1, CDH13-AS2, ENSG00000288849, NECAB2, HSDL1, DNAAF1, TAF1C, KCNG4, ATP2C2, MEAK7, ENSG00000261471, COTL1, USP10, CIBAR2, ENSG00000270313, MIR5093, GSE1-AS1, COX4I1, EMC8, MIR6774, AC092723.5, AC092723.4, AC092723.3,
FOXF1, FENDRR, MTHFSD, FLJ30679, SLC7A5-AS1, BANP, ZFPM1-AS1, MVD, SNAI3-AS1, CTU2, CDT1, APRT, ACSF3, LINC02138, CDH15, ANKRD11-AS3, ANKRD11-AS2, RNU6-430P, RPL13, ENSG00000200084, CPNE7, CHMP1A, SPATA33, SPIRE2, ENSG00000198211,
AC092143.2, DOC2B, LIAT1, LOC105371430, VPS53, TLCD3A, AC087392.5, TIMM22, ABR, ENSG00000235361, YWHAE, CRK, INPP5K, PITPNA-AS1, PITPNA, SLC43A2, RILP, PRPF8, AC130343.2, TLCD2, WDR81, MIR22HG, RTN4RL1-AS1, AC099684.3, MIR212,
MIR132, ENSG00000279040, SMG6, SRR, TSR1, ENSG00000289388, SGSM2, CLUH, AC005696.1, RAP1GAP2-AS1, OR1E1, OR1E2, TRPV1, EMC6, TAX1BP3, P2RX5, P2RX5-TAX1BP3, HASPIN, NCBP3, ENSG00000263312, ZZEF1, UBE2G1, SPNS2, ENSG00000229782, SMTNL2,
PELP1, PELP1-DT, AC091153.4, ZMYND15, CXCL16, PSMB6, PLD2, RN7SL784P, C17orf107, PFN1, ENO3, ZNF232, ZNF232-AS1, ZNF594, ZNF594-DT, WSCD1, PIMREG, PITPNM3, ENSG00000274114, ENSG00000290366, XAF1, TEKT1, RNASEK-C17orf49, MIR497, MIR195,
SLC16A13, SLC16A11, CLEC10A, ASGR1, ENSG00000279812, DLG4, MIR324, DVL2, PHF23, ENSG00000262302, CLDN7, SLC2A4, ENSG00000224647, KCTD11, NLGN2, TMEM256, ENSG00000262481, AC113189.1, FGF11, ENSG00000272884, SENP3, SNORA48, ATP1B2, KDM6B, TMEM88,
ENSG00000280046, ENSG00000279174, ENSG00000214999, HES7, VAMP2, ENSG00000263620, PFAS, RNF222, CCDC42, MFSD6L, NTN1, STX8, CFAP52, GLP2R, AC015908.4, MYOCD, ARHGAP44, ARHGAP44-AS1, ELAC2, MGC12916, LINC02096, PMP22, LOC124903931, ENSG00000279660, AC005703.7,
ADORA2B, NCOR1, CENPV, ZNF624, AC098850.2, ENSG00000290698, TNFRSF13B, ENSG00000225442, ENSG00000278864, PLD6, AC055811.3, COPS3, NT5M, ENSG00000290056, LOC644909, RASD1, AC020558.6, AC020558.2, AC020558.1, SREBF1, DRC3, TOM1L2, ENSG00000280198, GID4, ATPAF2,
DRG2, SMCR8, TOP3A, EVPLL, LGALS9C, TVP23B, ENSG00000289213, SLC5A10, ENSG00000263045, SACK1G, ENSG00000262074, EPN2, RPL17P43, SLC47A1, ENSG00000230607, DHRS7B, TMEM11, TMEM11-DT, WSB1, MIR4522, ITM2BP1, ENSG00000266728, LGALS9, NLK, TNFAIP1,
IFT20, POLDIP2, VMA12, ENSG00000258924, ENSG00000273171, SARM1, AC002094.4, SLC46A1, AC015917.2, FOXN1, ALDOC, RSKR, AC005726.1, SNORD42B, AC010761.4, AC010761.5, DHRS13, ENSG00000263781, PIPOX, ENSG00000263709, LOC100421028, NUFIP2, AC104564.3, CORO6, AC104564.2,
SLC6A4, GOSR1, AC011840.4, TBC1D29P, AC011840.2, AC005562.1, ENSG00000248121, ENSG00000290395, CRLF3, TEFM, ADAP2, AC138207.1, ENSG00000264148, ENSG00000266865, LOC107984974, MIR4733, COPRS, LRRC37B, ENSG00000277511, ZNF207, MIR632, CDK5R1, ENSG00000266718, AC079336.1, AC079336.4,
ENSG00000279781, SPACA3, LIG3, RFFL, RAD51D, SLFN5, AC022916.1, ENSG00000289211, SLFN11, SLFN12, SLFN12L, TAF15, AC015849.2, CCL5, RDM1, ENSG00000275944, CCL3-AS1, CCL4, AC243829.1, CCL3L3, LOC105371749, DHRS11, MRM1, RPL18AP12, ACACA,
TADA2A, HNF1B, SOCS7, AC006449.1, SRCIN1, EPOP, MLLT6, CISD3, LOC100287808, PCGF2, PSMB3, PIP4K2B, ENSG00000244086, LASP1NB, ARL5C, TCAP, PNMT, PGAP3, ERBB2, MIEN1, GRB7, ZPBP2, GSDMB, CSF3, ENSG00000265799,
MIR6884, MIR6867, TOP2A, IGFBP4, ENSG00000279806, ENSG00000279775, KRTAP4-5, KRTAP4-4, KRTAP4-3, KRTAP4-2, KRTAP9-1, ENSG00000248807, KRTAP9-8, KRTAP9-9, KRT36, MIR6510, NT5C3B, KLHL11, ODAD4, ZNF385C, DHX58, RAB5C, ENSG00000267261, ENSG00000267658, KCNH4,
STAT5B, AC099811.5, CAVIN1, ATP6V0A1, COASY, ENSG00000280183, EZH1, RAMP2, RAMP2-AS1, WNK4, PSME3, AOC3, G6PC1, AARSD1, NBR2, ENSG00000267595, LOC124904138, ARL4D, MPP2, FAM215A, ENSG00000261514, TMEM101, HDAC5, ATXN7L3-AS1, RNU6-453P
